Organism: Canis lupus familiaris
Source: Gene Ontology annotations
Aspect: biological process
Evidence codes: IEA electronic annotation

Genes annotated directly (1):
- SLC4A11 (solute carrier family 4 member 11): involved in, IEA

GO term: borate transport
The directed movement of borate into, out of or within a cell, or between cells, by means of some agent such as a transporter or pore. Borate is the anion (BO3)3-; boron is a group 13 element, with properties which are borderline between metals and non-metals.
Identifier: GO:0046713
Parent terms: is a inorganic anion transport
Child terms with annotated genes: borate transmembrane transport (1)
